Organism: Mus musculus
Source: miEAA, NPInter mature

microRNAs (1):
mmu-miR-141-3p

microRNA set: NONMMUG014041
